GO term: uridine transmembrane transporter activity
Species: Homo sapiens
Database: Gene Ontology annotations
Description: Enables the transfer of uridine, uracil riboside, from one side of a membrane to the other.
Identifier: GO:0015213
Parent terms: is a pyrimidine nucleoside transmembrane transporter activity
Aspect: molecular function
Evidence codes: IDA direct assay; IEA electronic annotation

Genes annotated directly (6):
- SLC28A1 (solute carrier family 28 member 1): enables, IDA (has target start location external side of plasma membrane; has end location cytoplasmic side of plasma membrane; part of pyrimidine-containing compound transmembrane transport; part of nucleoside transmembrane transport) PMID:22492015
- SLC28A2 (solute carrier family 28 member 2): enables, IDA (has target start location external side of plasma membrane; has target end location cytoplasmic side of plasma membrane; part of pyrimidine-containing compound transmembrane transport; part of nucleoside transmembrane transport) PMID:10087507; IDA (has target start location external side of plasma membrane; has end location cytoplasmic side of plasma membrane; part of pyrimidine-containing compound transmembrane transport; part of nucleoside transmembrane transport) PMID:22492015
- SLC28A3 (solute carrier family 28 member 3): enables, IDA (has target start location external side of plasma membrane; has end location cytoplasmic side of plasma membrane) PMID:22492015
- SLC29A1 (solute carrier family 29 member 1 (Augustine blood group)): enables, IDA PMID:10722669; IDA PMID:10755314; IDA PMID:8986748; IDA (has input uridine; has target start location external side of plasma membrane; has target end location cytoplasmic side of plasma membrane) PMID:9396714; 1 more
- SLC29A2 (solute carrier family 29 member 2): enables, IDA PMID:10722669; IDA PMID:12590919; IDA PMID:16214850; IDA PMID:21795683; 4 more
- SLC29A3 (solute carrier family 29 member 3): enables, IDA PMID:19164483; IDA PMID:28729424
